Phenotype: Reduction of oligodendroglia
Species: Homo sapiens
Database: Human Phenotype Ontology gene annotations
Identifier: HP:0100709
Parent terms: is a Abnormal oligodendroglia morphology

Genes with this phenotype in their diseases (1):
- PLP1 (proteolipid protein 1): Pelizaeus-Merzbacher spectrum disorder (OMIM:312080, frequent)
